# LINC00200

Organism: Homo sapiens
Source: Enrichr library lncHUB lncRNA Co-Expression
Set type: genes whose expression correlates most with the named gene across public RNA-seq samples
Resource: https://amp.pharm.mssm.edu/lnchub/

Genes (100):
ANKRD62, ARID3B, CCDC169-SOHLH2, CLEC4D, CSAG1, CSAG2, CSAG3, CT55, CTAG2, DCAF4L2, DCAF8L2, DDX4, ERCC6L, ESPL1, FAM222B, GAGE1, GAGE10, GAGE12B, GAGE12C, GAGE12D, GAGE12E, GAGE12F, GAGE12G, GAGE12H, GAGE12J,
GAGE13, GAGE2A, GAGE2E, GCK, GTSF1, HDGFL1, HIC2, IGF2BP1, IL13, LIN28B, MAEL, MAGEA1, MAGEA12, MAGEA2, MAGEA2B, MAGEA3, MAGEA6, MAGEB1, MAGEB2, MAGEC1, MAGEC2, MSH2, MYBL2, NAA11, NANOGP8,
NANOS3, NLRP9, NPAP1, NR6A1, OR8A1, OR8G5, PAGE2, PAGE2B, PAGE5, PASD1, PRIM1, PRR23A, PRR23C, PRR23E, RBM46, REC114, RFPL4B, RHOXF2, RHOXF2B, RNF17, SALL4, SHH, SLC7A6, SOHLH2, SPATA31D1,
SSX1, SSX2, SSX2B, SSX3, SSX7, TBPL2, TGIF2LX, TPTE, TSPYL6, TUBA3C, VCX, VCX2, VCX3A, VCX3B, VRTN, WDHD1, WNT1, XAGE1A, XAGE1B, XRCC2, ZBTB39, ZFP42, ZNF534, ZNF716, ZNF729
